Signature: Colon_Dessein10_38genes
Species: Homo sapiens
Database: GeneSigDB
Description: Table 1. Upregulated genes (fold-change >10) in the invasive 5M21 and 5F7 cells vs. the noninvasive 5F31 cells and their corresponding GenBank accession numbers
Tissue: Colon
Study organism: Human
Platform: Agilent_HumanGenome
Source paper: PMID 20460542, Table11

Genes (38):
- EEF1A2 (eukaryotic translation elongation factor 1 alpha 2)
- GPC4 (glypican 4)
- TMEM98 (transmembrane protein 98)
- MUC5AC (mucin 5AC, oligomeric mucus/gel-forming)
- PLCB4 (phospholipase C beta 4)
- ZNF91 (zinc finger protein 91)
- ATP8B2 (ATPase phospholipid transporting 8B2)
- DDC (dopa decarboxylase)
- FOXA2 (forkhead box A2)
- TTR (transthyretin)
- BAMBI (BMP and activin membrane bound inhibitor)
- SYT13 (synaptotagmin 13)
- TFCP2L1 (transcription factor CP2 like 1)
- ZNF618 (zinc finger protein 618)
- REG4 (regenerating family member 4)
- PARD3B (par-3 family cell polarity regulator beta)
- DBN1 (drebrin 1)
- CNTNAP2 (contactin associated protein 2)
- POU2AF1 (POU class 2 homeobox associating factor 1)
- IGFBP2 (insulin like growth factor binding protein 2)
- CXCR4 (C-X-C motif chemokine receptor 4)
- PCSK9 (proprotein convertase subtilisin/kexin type 9)
- PIGZ (phosphatidylinositol glycan anchor biosynthesis class Z (Gwada blood group))
- CHRD (chordin)
- DQX1 (DEAQ-box RNA dependent ATPase 1)
- GRB10 (growth factor receptor bound protein 10)
- SH3PXD2A (SH3 and PX domains 2A)
- CEMIP (cell migration inducing hyaluronidase 1)
- ZNF573 (zinc finger protein 573)
- AKR1C1 (aldo-keto reductase family 1 member C1)
- AGR3 (anterior gradient 3, protein disulphide isomerase family member)
- ST6GAL1 (ST6 beta-galactoside alpha-2,6-sialyltransferase 1)
- PDE4A (phosphodiesterase 4A)
- AADAC (arylacetamide deacetylase)
- TOX3 (TOX high mobility group box family member 3)
- KBTBD11 (kelch repeat and BTB domain containing 11)
- SOX8 (SRY-box transcription factor 8)
- CAPN9 (calpain 9)
